Organism: Homo sapiens
Source: ChEA3 tissue library, retina
Content: genes co-expressed with the factor in samples of this tissue

Co-expressed genes (300):
TNF, SHH, HOXD10, KLRC2, PDZK1IP1, CXCL1, ICAM1, PAX2, HAVCR1, CCL20, ITGB3, SLC48A1, RP11-758B24.1, COXFA4L3, RP11-182I10.1, H2AB3, CD40, TINAGL1, HOXD11, KLRC4, AKR1B1, RP11-391L3.5, CH507-9B2.1, KLRC3, LRRN4,
RP6-191P20.3, TNFAIP2, TIMD4, HAS3, MRPL42P6, PLEK2, SERBP1P4, RBM22P3, AC013410.1, HORMAD1, ME2P1, TEX13B, HMGB2P1, CXCL2, PLAU, ZNF587P1, CLDN1, ADGRG6, YBX1P8, RP5-1049G16.4, IL17C, DRC10, TGFA, AADACL2, RP11-429A20.2,
NCOA3, AC007919.19, TNFSF18, NFU1P2, EFNA1, RAPGEF3, RP11-231N9.1, IRAK2, PAX8, SERPINA6, RP13-492C18.2, AC013410.2, NLRP3P1, NDUFA9P1, EIF3FP1, LAT2, FDX1P1, SLCO4A1, UGT2B7, OR2AT2P, HELZ2, KLRC4-KLRK1, HMSD, AIMP1P2, NPM1P50,
OR2A7, RAB3D, AL356585.1, AL356585.2, TSPAN18, RP11-365D23.4, RP11-164H5.1, RP11-467P22.5, OR2AT4, ICOSLG, RBPMSLP, CRIP1, RPS4XP10, FAM133CP, CLIP2, RP11-686G8.1, AC013444.1, LAMB3, RP13-492C18.1, IER3, CTD-2331H12.8, RP13-644M16.5, ARHGEF34P, RBM17P2, RBM17P1,
C3, BIRC3, RP11-312P21.2, CCNJP2, CARS1P2, TINAG, RP5-1174J21.2, HIGD1AP6, ECE1, RELB, RP11-129B9.2, SUCNR1, RP1-308E4.1, HMGN1P17, MYEOV, EREG, DUXAP9, DNAJB6, SLC16A5, RARRES2P6, SFN, DUXAP8, RBMX2P2, FGD6, SECTM1,
RP11-248E9.7, RP11-1029M24.4, COX6CP1, RP11-292B8.2, AC002075.3, DFFA, FRMD8, RP4-597J3.1, IFNAR2, CDC42P1, RPL23AP2, LL22NC03-88E1.17, ENTPD2, TCL1B, HOXD9, ANKRD20A11P, WNT7B, GAPDHP49, GNL3L, CTA-313A17.2, PADI2, JAK1, CPSF1P1, MOB3A, KIRREL1,
COX6B1P3, AC013467.1, RP4-620E11.4, CATSPERZ, CDH16, SFTPA2, RP11-613E4.5, SLCO2B1, TYMP, OSMR, RPS6KA1, ARHGEF5, TP73, SFTPA1, RP1-168P16.3, MTND1P32, ARHGAP8, BLACE, CD37, RP11-812I20.2, RP11-303G3.6, PRKAG2, AC083855.5, SPMAP2, EGFR,
LAMC2, NDUFA3P1, BAIAP2L1, RP11-829H16.5, FERMT1, RP11-356I18.1, RP11-182I10.2, MICAL3, ZC3H12A, USP31, RP11-423E7.1, RP11-161H23.10, RP13-39P12.2, CTD-2535L24.2, GPRC5D, NUGGC, RIGI, MYBL2, RP11-403I13.10, NEURL3, ADAT1, APOOP1, ZFP64, IFITM9P, PRSS22,
NDUFB10P2, RBM17P3, TRANK1, ACTL11P, CNTNAP3, CLDN11, EBI3, GALNS, HOXC9, IL6, RP5-1041C10.3, TNIP1, ABTB2, BUD31P2, RPS5P2, TMEM40, B4GALNT3, RNF213, DENND3, CT45A3, SGK2, APOBEC3D, SHC1, PDHA1P1, GRB7,
NUAK2, GCNT7, CTD-2265D6.2, NFKBIA, ARRB1, ZNFX1, PISD, MALL, CBS, NF1P2, RP11-709A23.2, POU5F1, CASR, ERBB3, LINC00328-2P, ASLP1, GAPDHP39, SPDYE17, SQOR, MTMR12, AC016549.1, TNFSF15, CYBA, LTB, CDCP1,
RP11-1029F8.1, RPL31P58, HTR1DP1, RP11-87N3.6, HIGD1AP16, PM20D1, HOXD8, OAS3, RP11-277P12.6, KCNJ16, ARHGEF35, IL22RA1, A4GALT, RP5-1173P7.1, AL109923.1, AC003080.4, AQP7P1, RP11-191L9.5, RPS3P1, AL589743.1, RP11-384L8.2, RP11-864N7.2, LRP5L, VWDE, DOCK4,
NFS1, NFAT5, UBE2CP3, PRKD1, PSORS1C2, EIF5P2, CLDN4, NF1P11, C1QTNF8, RP11-383F6.1, RP11-451F14.1, RP11-479F13.1, RP11-22B10.3, ATP6V0E1P1, RIPK4, RP11-314N13.10, ITCH, SNX18P13, DROSHA, RP11-274J7.3, CDC25B, CMIP, ULBP1, YRDCP1, RP11-466H18.1

Transcription factor: HNF1B (HNF1 homeobox B)
